# LTF (lactotransferrin)

Organism: Homo sapiens
Source: ChEA3 tissue library, brain
Content: genes co-expressed with the factor in samples of this tissue

Co-expressed genes (300):
SAA1 RCC2P3 HLA-DRB4 FCGBP CHI3L2 C6orf15 HLA-DRB1 C1QA C1QB SEC61G C1R SERPINA3 FCGR3A C3 CD74 C1QC ABCC3 MYBPH LAPTM5 NNMT TRIM47 CD14 HLA-DRA TREML1 PLA2G2A
SIGLEC12 GFAP C1S TREM2 HLA-DPB1 ADIG HCLS1 IGHGP NAMPT IGHV3-48 APOC1 TYROBP HLA-DMB CEBPD HLA-DPA1 GBP2 MAOB PARVG CYBA HLA-A CHI3L1 DENND2A APOC4-APOC2 RGS1 ENTPD2
PLAAT4 SLC47A2 SIGLEC1 HLA-DMA IFI30 GALNTL5 CD53 AEBP1 SERPING1 FAM20C ALOX5AP CLU IGLV3-25 ABI3 LGALS9 CSF1R CD163 AIF1 FCGR1A ADCK2 CYBB ITGB2 IGLV2-14 SFRP4 SPI1
PLVAP CTSZ DNAAF19 HBB TYMP IBSP CAPG IGLV7-46 HLA-B CD300A C4A ALDH3A1 FCGRT SIGLEC7 ADORA3 RAMP3 ARHGAP4 C1QTNF5 ARHGDIB IGLV3-19 HLA-C PSORS1C2 APLNR APOC2 RASD1
HLA-E STEAP3 C4B IGLV3-21 S100A9 SCGB1D2 IGHG3 SLPI TMIGD3 APOE BST2 APBB1IP CD86 HLA-DRB3 CXCR1 SLCO2B1 SERPINA1 CASP1 APLN SASH3 MS4A14 MS4A4A PIK3R5 FDCSP FAM187A
IGFBP7 C4B_2 HSPA7 IGLC1 LY86 AC011515.2 TRBV7-1 PMP2 CD99 SLC38A3 IL10RA MICALL2 GSDMD CES1 IGLV7-43 ZFP36 CD4 CCL8 IGKV3-11 SPP1 CD81 ITGB4 HLA-DQA2 GSTK1 KIAA0040
C1orf162 TMEM176B RHOC TNFRSF14 EGFR ITGAM TIMP1 NAPSB SFTA2 CST3 LTBP3 RNASE6 SH3TC1 FCGR2C MKRN1 RAMP1 SLC2A5 IGHV3-15 CD48 MT2A CALML6 CARD16 GRN TRAV36DV7 FCER1G
FMOD VWF IGLV3-1 PARP10 UBA7 SERPINB6 PLP2 RNASET2 B2M C9orf50 DEPP1 IGHV1-18 EMP3 CCR1 RNASE2 ITGA7 GPX1 CCL13 JUNB MAP3K14 S100A8 HMOX1 TLR2 CCR5 PLA2G5
GNGT2 C3AR1 SPACA5B FCGR3B NCF4 CTSS IGHV1-2 EPHX1 CTSB SELPLG VOPP1 F13A1 FPR1 DHX58 IGHG1 VEGFA COPZ2 CLEC5A BCAN RCAN1 IGHV3-74 CDKN2A VSIR ZFP36L2 NUCB1
CTSO MS4A7 PFKFB3 MS4A6A CA3 A2M ARHGEF1 LCP2 MARCO MMP7 HSPB1 PSRC1 TREM1 ECM2 IGKV1-17 CERS1 CTSD ECHDC2 ANXA1 SLN VAMP8 RGS18 SRGN GALNT11 GPSM3
DEF6 GNB2 PLCB2 GSTM2 CD68 GPC1 AQP1 FKBP5 INPP5D LMO2 CLIC4 TMT1A ALDH3A2 PLTP LGALS3 LFNG PSMB8 IFI35 DPP7 IGLV1-40 IGHV1-69 RIN3 TMIE MT1X FAM156B
ARHGAP30 S100A10 EFEMP2 IGHA1 GPR34 TMEM54 PGAM2 RHOB CD93 GSN BCL2A1 EML3 OR2I1 SAMD9L RP11-443P15.2 NPNT F3 SUMF2 IGHV2-5 FGR OS9 PROS1 WAS SCARA3 BBOX1
